oculomotor nerve formation
Macaca mulatta, Gene Ontology annotations

The process that gives rise to the oculomotor nerve. This process pertains to the initial formation of a structure from unspecified parts. This motor nerve innervates all extraocular muscles except the superior oblique and the lateral rectus muscles. The superior division supplies the levator palpebrae superioris and superior rectus muscles. The inferior division supplies the medial rectus, inferior rectus and inferior oblique muscles. This nerve also innervates the striated muscles of the eyelid. Pupillary constriction and lens movement are mediated by this nerve for near vision. In the orbit the inferior division sends branches that enter the ciliary ganglion where they form functional contacts (synapses) with the ganglion cells. The ganglion cells send nerve fibers into the back of the eye where they travel to ultimately innervate the ciliary muscle and the constrictor pupillae muscle.

Identifier: GO:0021623
Parent terms: is a cranial nerve formation; part of oculomotor nerve morphogenesis
Aspect: biological process
Evidence codes: IEA electronic annotation

Genes annotated directly (1):
- PHOX2A (paired like homeobox 2A): involved in, IEA
